protein localization to chromosome, telomeric region
Rattus norvegicus, Gene Ontology annotations

Any process in which a protein is transported to, or maintained at, the telomeric region of a chromosome.

Identifier: GO:0070198
Synonyms: protein localisation to chromosome, telomeric region; protein localization to telomere
Parent terms: is a protein localization to chromosome
Aspect: biological process
Evidence codes: IBA biological aspect of ancestor; IEA electronic annotation; ISO sequence orthology

Genes annotated directly (5):
- Acd (ACD, shelterin complex subunit and telomerase recruitment factor): involved in, IBA; ISO
- Ankrd66 (ankyrin repeat domain 66): involved in, IBA
- Atr (ATR checkpoint kinase): involved in, IEA; ISO
- Terf2 (telomeric repeat binding factor 2): involved in, IBA; IEA; ISO
- Tnks2 (tankyrase 2): involved in, IBA; IEA; ISO

Genes annotated directly: involved in, ISO (6):
- Tpp1 (tripeptidyl peptidase 1)
- Tnks (tankyrase)
- Xrcc5 (X-ray repair cross complementing 5)
- Tinf2 (TERF1 interacting nuclear factor 2)
- Pinx1 (PIN2/TERF1 interacting, telomerase inhibitor 1)
- Atrx (ATRX, chromatin remodeler)
